Disease: COMP-related skeletal dysplasia
Species: Homo sapiens
Database: GenCC gene-disease validity submissions
Identifier: MONDO:0100593

Genes (1):
- COMP (cartilage oligomeric matrix protein): definitive (autosomal dominant, ClinGen) PMID:1556121 PMID:8307577; definitive (autosomal dominant, G2P) PMID:7670472 PMID:9021009
